# PD083753

Organism: Homo sapiens
Source: Probes & Drugs

Targets (4):
- AURKB (aurora kinase B): biochemical pActivity 5.92
- CYP3A4 (cytochrome P450 family 3 subfamily A member 4): biochemical pActivity 5.85
- INCENP (inner centromere protein): biochemical pActivity 5.92
- TTK (TTK protein kinase): biochemical pActivity 8.7
